Organism: Macaca mulatta
Source: Gene Ontology annotations
Aspect: molecular function
Evidence codes: IBA biological aspect of ancestor; IDA direct assay; IEA electronic annotation

Genes annotated directly (4):
- ADHFE1: enables, IBA; IEA
- ADH5: enables, IEA; IBA
- ADH1A2: enables, IDA PMID:1618764; IEA
- ADH4: enables, IBA; IEA

Genes annotated directly: enables, IEA (5):
LOC100424103, DHRS9, ADH6, HSD3B1, ADH1B

Further genes annotated to more specific terms (14):
- AKR1C1
- DHRS3
- DHRS7C
- HSD17B6
- LOC711440 (aldo-keto reductase family 1 member C3)
- LOC713738
- RDH10
- RDH12
- RDH16
- RDH5
- RDH8
- SDR16C5
- SDR9C7
- SORD

GO term: alcohol dehydrogenase (NAD+) activity
Catalysis of the reaction: an alcohol + NAD+ = an aldehyde or ketone + NADH + H+.
Identifier: GO:0004022
Synonyms: aldo-keto reductase (NAD) activity
Parent terms: is a alcohol dehydrogenase [NAD(P)+] activity
Child terms with annotated genes: L-iditol 2-dehydrogenase (NAD+) activity (1); octanol dehydrogenase (NAD+) activity (1); all-trans-retinol dehydrogenase (NAD+) activity (19); aryl-alcohol dehydrogenase (NAD+) activity (2); 3-methylbutanal reductase (NADH) activity (2); ethanol dehydrogenase (NAD+) activity (3); butanol dehydrogenase (NAD+) activity (3)
